D1 dopamine receptor binding
Gallus gallus, Gene Ontology annotations

Binding to a D1 dopamine receptor.

Identifier: GO:0031748
Synonyms: D1A dopamine receptor binding
Parent terms: is a dopamine receptor binding
Aspect: molecular function
Evidence codes: IEA electronic annotation

Genes annotated directly (1):
- VPS35 (VPS35 retromer complex component): enables, IEA
